# deoxyribodipyrimidine photo-lyase activity

Organism: Drosophila melanogaster
Source: Gene Ontology annotations
Aspect: molecular function
Evidence codes: IBA biological aspect of ancestor; IEA electronic annotation; IKR key residues; ISS sequence or structural similarity

Catalysis of the reaction: cyclobutadipyrimidine (in DNA) = 2 pyrimidine residues (in DNA). This reaction represents the reactivation of irradiated DNA by light.

Genes annotated directly (2):
- phr (photorepair): enables, IEA; IBA
- phr6-4 ((6-4)-photolyase): enables, IEA; ISS; IBA

Shown not to apply (1):
- CG18853 (uncharacterized protein): enables, IKR PMID:21771717

Identifier: GO:0003904
Synonyms: CPD photolyase activity; deoxyribodipyrimidine photolyase activity
Parent terms: is a DNA photolyase activity
